# Atazanavir sulfate

Organism: Homo sapiens
Source: DSigDB
Evidence: PubChem bioassay activity

Targets (2):
- PLCB3 (phospholipase C beta 3)
- PLCG1 (phospholipase C gamma 1)
